# diabetes insipidus

Organism: Danio rerio
Source: Alliance of Genome Resources disease annotations
Evidence codes: IEA electronic annotation

A kidney disease that is characterized by polydipsia and polyuria with a dilute urine having a specific gravity less than 1.010, hypernatremia, and dehydration.

Associated genes (10):
- prps1b (phosphoribosyl pyrophosphate synthetase 1B): implicated via orthology, IEA based on PRS4 (Sce)
- has2 (hyaluronan synthase 2): marker via orthology, IEA based on Has2 (Rno)
- smtla (somatolactin alpha): marker via orthology, IEA based on GH1 (Hsa)
- smtlb (somatolactin beta): marker via orthology, IEA based on GH1 (Hsa)
- prps1a (phosphoribosyl pyrophosphate synthetase 1A): implicated via orthology, IEA based on PRS4 (Sce)
- bglap (bone gamma-carboxyglutamate protein): marker via orthology, IEA based on BGLAP (Hsa)
- gh1 (growth hormone 1): marker via orthology, IEA based on GH1 (Hsa)
- avp (arginine vasopressin): implicated via orthology, IEA based on AVP (Hsa), Avp (Rno)
- bglapl (bone gamma-carboxyglutamate (gla) protein, like): marker via orthology, IEA based on BGLAP (Hsa)
- oxt (oxytocin): implicated via orthology, IEA based on AVP (Hsa), Avp (Rno)

Further genes annotated to more specific terms (16):
aqp3a aqp3b avpr2aa avpr2ab cisd2 clcnk grna grnb mt-nd1 sirt1 slc4a4a slc4a4b stim1a uox wfs1a wfs1b

Identifier: DOID:9409
Parent terms: is a pituitary gland disease; is a kidney disease
Child terms with annotated genes: central diabetes insipidus (2); Wolfram syndrome (4); nephrogenic diabetes insipidus (12)
